PD086258
Homo sapiens, Probes & Drugs

Targets (8):
- PTGER3 (prostaglandin E receptor 3): biochemical pActivity 7.6; cellular pActivity 7.6
- PTGDR (prostaglandin D2 receptor): biochemical pActivity 6.08
- PTGER1 (prostaglandin E receptor 1): biochemical pActivity 5.09; cellular pActivity 5.09
- PTGER2 (prostaglandin E receptor 2): biochemical pActivity 4.57; cellular pActivity 5.0
- PTGER4 (prostaglandin E receptor 4): biochemical pActivity 5.43; cellular pActivity 5.43
- PTGIR (prostaglandin I2 receptor): biochemical pActivity 5.14
- TYMP (thymidine phosphorylase): biochemical pActivity 6.11
- PTGFR (prostaglandin F receptor): biochemical pActivity 4.77
